# coccidiosis

Organism: Homo sapiens
Source: Rat Genome Database disease ontology annotations
Evidence codes: ISO sequence orthology

A parasitic protozoa infectious disease that occurs in the intestinal tract of animals and humans caused by Coccidia protozoa. Immunocompromised persons are at greater risk of developing the infection.

Genes annotated directly (1):
- IL2RB (interleukin 2 receptor subunit beta): exacerbates, ISO PMID:20460838

Further genes annotated to more specific terms (26):
BAX RORC STING1 NR4A2 LDLR CCL5 MIR146A KIR3DS1 ANXA1 IL6 HSPD1 UCP2 NFKB1 NFKBIA FOXP3 IL27 CCR2 IDO1 MIR21 IL10 HLA-DQA1 IL21 IL23A MBL2 IL17A
NOD2

Identifier: DOID:2113
Synonyms: besnoitiases; Besnoitiasis; Besnoitioses; Besnoitiosis; coccidioses
Parent terms: is a parasitic protozoa infectious disease
Child terms with annotated genes: cryptosporidiosis (2); toxoplasmosis (25)
